GO term: AMP biosynthetic process
Species: Homo sapiens
Database: Gene Ontology annotations
Description: The chemical reactions and pathways resulting in the formation of AMP, adenosine monophosphate.
Identifier: GO:0006167
Synonyms: AMP anabolism; AMP biosynthesis; AMP formation; AMP synthesis
Parent terms: is a purine ribonucleotide biosynthetic process; is a purine ribonucleoside monophosphate biosynthetic process; is a AMP metabolic process
Child terms with annotated genes: 'de novo' AMP biosynthetic process (8); AMP salvage (6)
Aspect: biological process
Evidence codes: IBA biological aspect of ancestor; IDA direct assay; IEA electronic annotation; NAS non-traceable author statement

Genes annotated directly (4):
- ADSL (adenylosuccinate lyase): involved in, IDA PMID:11428554; IEA
- ADSS1 (adenylosuccinate synthase 1): involved in, IDA PMID:15786719; IEA
- ADSS2 (adenylosuccinate synthase 2): involved in, NAS PMID:15786719; NAS PMID:1592113; IDA PMID:2004783; IEA
- NUDT2 (nudix hydrolase 2): involved in, IBA

Further genes annotated to more specific terms (9):
- ADA (adenosine deaminase)
- ADK (adenosine kinase)
- APRT (adenine phosphoribosyltransferase)
- ATIC (5-aminoimidazole-4-carboxamide ribonucleotide formyltransferase/IMP cyclohydrolase)
- GART (phosphoribosylglycinamide formyltransferase, phosphoribosylglycinamide synthetase, phosphoribosylaminoimidazole synthetase)
- HPRT1 (hypoxanthine phosphoribosyltransferase 1)
- PAICS (phosphoribosylaminoimidazole carboxylase and phosphoribosylaminoimidazolesuccinocarboxamide synthase)
- PFAS (phosphoribosylformylglycinamidine synthase)
- PPAT (phosphoribosyl pyrophosphate amidotransferase)
